Organism: Homo sapiens
Source: Enrichr library Pfam InterPro Domains
Set type: genes whose proteins contain a domain or belong to a family
Resource: ftp://ftp.ebi.ac.uk/pub/databases/interpro/

Genes (16):
AGAP3, AGAP1, RHOT1, NKIRAS2, RASL10B, IPR013684, AGAP2, RABL3, RASL11B, LRRK2, RERGL, RASL10A, RABL6, LRRK1, RHOT2, CPLANE2

Gene list: Miro-like
